# Mild short stature

Organism: Homo sapiens
Source: DisGeNET, all sources
Class: Finding

Score 0.1 to 0.3 (25):
- CAMK2G (calcium/calmodulin dependent protein kinase II gamma)
- COL1A1 (collagen type I alpha 1 chain)
- COL2A1 (collagen type II alpha 1 chain)
- COL9A2 (collagen type IX alpha 2 chain)
- COL9A3 (collagen type IX alpha 3 chain)
- COL10A1 (collagen type X alpha 1 chain)
- COMP (cartilage oligomeric matrix protein)
- DOCK3 (dedicator of cytokinesis 3)
- EVC (EvC ciliary complex subunit 1)
- FGD1 (FYVE, RhoGEF and PH domain containing 1)
- FOXG1 (forkhead box G1)
- FN1 (fibronectin 1)
- IDS (iduronate 2-sulfatase)
- KMT2A (lysine methyltransferase 2A)
- PDE4D (phosphodiesterase 4D)
- PRKAR1A (protein kinase cAMP-dependent type I regulatory subunit alpha)
- STAT5B (signal transducer and activator of transcription 5B)
- ALMS1 (ALMS1 centrosome and basal body associated protein)
- SMC3 (structural maintenance of chromosomes 3)
- RTTN (rotatin)
- CHST11 (carbohydrate sulfotransferase 11)
- PIEZO2 (piezo type mechanosensitive ion channel component 2)
- MYO18B (myosin XVIIIB)
- CANT1 (calcium activated nucleotidase 1)
- EVC2 (EvC ciliary complex subunit 2)

UMLS: C3150077
